Module: M16.78 B cells
Species: Homo sapiens
Database: BloodGen3 blood transcription modules
Module aggregate: A1
Method: co-expression across 16 blood transcriptome conditions

Genes (28):
- IL32 (interleukin 32)
- PLPP5 (phospholipid phosphatase 5)
- BCL11A (BCL11 transcription factor A)
- CD1C (CD1c molecule)
- SH3KBP1 (SH3 domain containing kinase binding protein 1)
- BCAS4 (breast carcinoma amplified sequence 4)
- LOC651453
- HS.546375
- LOC730525
- FAM216A (family with sequence similarity 216 member A)
- THOC3 (THO complex subunit 3)
- CDR2 (cerebellar degeneration related protein 2)
- POLR1E (RNA polymerase I subunit E)
- LOC654194
- DPP7 (dipeptidyl peptidase 7)
- OPN3 (opsin 3)
- PDCD7 (programmed cell death 7)
- SNORD13 (small nucleolar RNA, C/D box 13)
- MSTO1 (misato mitochondrial distribution and morphology regulator 1)
- IRF4 (interferon regulatory factor 4)
- LOC647436
- DCDC1 (doublecortin domain containing 1)
- HNRNPDL (heterogeneous nuclear ribonucleoprotein D like)
- ADARB1 (adenosine deaminase RNA specific B1)
- CD52 (CD52 molecule)
- NT5C3B (5'-nucleotidase, cytosolic IIIB)
- CTC1 (CST telomere replication complex component 1)
- LOC645968
